Organism: Schizosaccharomyces pombe
Source: PomBase single-locus phenotype annotations

Genes whose perturbation gives this phenotype (2):
- sad1 (protein Sad1): sad1.1 (amino_acid_mutation, Not assayed or wild type, microscopy) PMID:28619713
- vps4 (AAA family ATPase Vps4): vps4delta (deletion, microscopy) PMID:28242692

Further genes annotated to more specific terms (3):
- cut11
- ned1 (lipin, phosphatidate phosphatase Ned1)
- nda3 (beta-1 tubulin)

Phenotype: abnormal mitotic spindle pole body duplication
A cellular process phenotype observed in the vegetative growth phase of the life cycle in which mitotic spindle pole body duplication is abnormal.
Identifier: FYPO:0001791
Synonyms: abnormal mitotic SPB duplication; abnormal mitotic spindle pole body duplication during vegetative growth
Parent terms: is a abnormal cellular process during vegetative growth
Child terms with annotated genes: abolished mitotic spindle pole body duplication (3)
